Gene set: IMD3
Organism: Saccharomyces cerevisiae
Source: Enrichr library PPI Hub Proteins
Set type: proteins that physically interact with the named protein or belong to its complex
Resource: http://amp.pharm.mssm.edu/X2K

Genes (207):
AAR2, ADE17, AIR2, AOS1, APE2, APL2, ARB1, ARF2, ARO8, ATG9, ATP2, BEM1, BFR1, BRX1, BUD2, CAB5, CBC2, CBF5, CBP2, CCR4, CDC27, CDC33, CFT1, CKB2, COX15,
CTF18, CTK1, CTR9, DBP8, DOA4, DPB2, DPB3, DPB4, DPH1, EGD2, ELA1, ELO3, ENP1, ESF1, FAA3, FAL1, FAP1, FAR1, FES1, FUN12, GAR1, GBP2, GCN3, GCN5, GDH2,
HAL9, HCA4, HHF1, HIS3, HNT2, HPR1, HSP78, HTA2, IFA38, IMD2, IMD3, IMD4, IMG1, IPP1, JSN1, KRR1, MAG1, MAG2, MAK21, MAK5, MCM5, MED2, MED7, MEX67, MFT1,
MHR1, MPE1, MRP1, MRPL10, MRPL16, MRPL9, MSN2, MSS116, MYO3, NAM8, NCL1, NHP2, NIP1, NKP2, NOP1, NOP13, NOP14, NOP4, NOP6, NTE1, OSM1, PAB1, PAP2, PAT1, PCF11,
PCS60, PHR1, PIN4, POL12, POL32, POP7, PRK1, PRP22, PRP28, PRP42, PRP43, PRP6, PSF2, PUB1, PUF2, PUS7, PWP1, PWP2, RAD16, RAV2, RCL1, REB1, REF2, RFC1, RFC2,
RFC3, RLI1, RNA15, RNR1, RNR2, ROK1, RPA12, RPL13B, RPL20A, RPL24A, RPL2A, RPL30, RPL4B, RPL5, RPL7A, RPL7B, RPL8B, RPO31, RPP0, RPS0A, RPS0B, RPS13, RPS17B, RPS19A, RPS22B,
RPS3, RPS4A, RPS9B, RRP42, RRP46, RTS1, SAW1, SBP1, SDC1, SER2, SET2, SGV1, SKT5, SLA1, SMI1, SNF5, SNF6, SNU56, SNX4, SOH1, SRB6, SSA1, SSA2, SSB1, SSE1,
SSF1, SSL1, SSL2, SUA7, SUP35, SWI1, SYP1, TAF1, TAF10, TAF12, TAF13, TAF5, TCB3, TFB1, THP2, TIF4631, UBP3, URN1, UTP23, VHR1, VIP1, VMA5, XRN1, YAP3, YBP1,
YDJ1, YHC1, YHI9, YJU2, YML6, YNK1, YTA6
